# HIRA

Organism: Homo sapiens
Source: Harmonizome dataset NURSA Protein-Protein Interactions
Set type: interacting protein
Association: protein-protein associations by co-occurrence of proteins in complexes recovered using IP-MS
Measurement: protein complex by immuno-precipitation followed by mass spectrometry

histone cell cycle regulator. This gene encodes a histone chaperone that preferentially places the variant histone H3.3 in nucleosomes. Orthologs of this gene in yeast, flies, and plants are necessary for the formation of transcriptionally silent heterochomatin. This gene plays an important role in the formation of the senescence-associated heterochromatin foci. These foci likely mediate the irreversible cell cycle changes that occur in senescent cells. It is considered the primary candidate gene in some haploinsufficiency syndromes such as DiGeorge syndrome, and insufficient production of the gene may disrupt normal embryonic development. [provided by RefSeq, Jul 2008] (NCBI Entrez Gene Database, 7290)

Genes (5):
- UBN2 (ubinuclein 2)
- QARS
- EXOSC3 (exosome component 3)
- CABIN1 (calcineurin binding protein 1)
- ACLY (ATP citrate lyase)

Link: http://www.ncbi.nlm.nih.gov/gene/7290
